cellular response to virus
Arabidopsis thaliana, Gene Ontology annotations

Any process that results in a change in state or activity of a cell (in terms of movement, secretion, enzyme production, gene expression, etc.) as a result of a stimulus from a virus.

Identifier: GO:0098586
Parent terms: is a response to virus
Aspect: biological process
Evidence codes: IDA direct assay

Genes annotated directly (1):
- CRL (crumpled leaf): involved in, IDA PMID:19840398
